Disease: Focal Cortical Dysplasia of Taylor, Type IIB
Species: Rattus norvegicus
Database: Rat Genome Database disease ontology annotations
Identifier: DOID:9003889
Synonyms: CDTBC; CORTICAL DYSPLASIA OF TAYLOR WITH BALLOON CELLS; FCD IIB; FCORD2B; FOCAL CORTICAL DYSPLASIA, TYPE IIB
Parent terms: is a Focal Cortical Dysplasia of Taylor
Evidence codes: ISO sequence orthology

Genes annotated directly (1):
- Depdc5 (DEP domain containing 5, GATOR1 subcomplex subunit): ISO from ClinVar PMID:23542697
